Organism: Bos taurus
Source: Gene Ontology annotations
Aspect: biological process
Evidence codes: IEA electronic annotation; ISS sequence or structural similarity

Genes annotated directly (1):
- C9 (complement C9): involved in, ISS; IEA

Further genes annotated to more specific terms (54):
- A0A3Q1LMI6
- A0A3Q1LUH5
- A0A3Q1LVU4
- A0A3Q1NAG4
- ARL8B (ADP ribosylation factor like GTPase 8B)
- C6 (complement C6)
- C7 (complement C7)
- C8A (complement C8 alpha chain)
- CATHL4 (cathelicidin 4)
- CD226 (CD226 molecule)
- CEBPG (CCAAT enhancer binding protein gamma)
- CORO1A (coronin 1A)
- CTSH (cathepsin H)
- DEFB121 (defensin beta 121)
- DEFB122 (beta-defensin 122)
- DEFB123 (defensin beta 123)
- ELANE (elastase, neutrophil expressed)
- EMP2 (epithelial membrane protein 2)
- FCGR1A (Fc gamma receptor Ia)
- FCGR2A (Fc fragment of IgG receptor IIa)
- FCGR2B (Fc gamma receptor IIb)
- FCGR3A (Fc fragment of IgG, low affinity IIIa, receptor (CD16a))
- G3N2K2
- G3X7K3
- GRB2 (growth factor receptor bound protein 2)
- H2BC11 (H2B clustered histone 11)
- HCST
- HSTN (histatherin)
- KIF5B (kinesin family member 5B)
- LCE3C (late cornified envelope 3C)
- LOC100336795 (UL16-binding protein 3)
- LOC616323 (uncharacterized LOC616323)
- LOC783508 (UL16-binding protein 27-like)
- LYST (lysosomal trafficking regulator)
- NECTIN2
- NFKBIZ (NFKB inhibitor zeta)
- NKG7
- PCYOX1L (prenylcysteine oxidase 1 like)
- PGLYRP1 (peptidoglycan recognition protein 1)
- PGLYRP4 (peptidoglycan recognition protein 4)
- PIK3CB (phosphatidylinositol-4,5-bisphosphate 3-kinase catalytic subunit beta)
- PLEKHM2 (pleckstrin homology and RUN domain containing M2)
- PRF1 (perforin 1)
- RPL30 (ribosomal protein L30)
- S100A12 (S100 calcium binding protein A12)
- STATH (statherin)
- STX11 (syntaxin 11)
- STXBP2 (syntaxin binding protein 2)
- TREM1 (triggering receptor expressed on myeloid cells 1)
- ULBP13 (UL16 binding protein 13)
- ULBP17 (UL16-binding protein 17)
- ULBP21 (UL16 binding protein 21)
- VAMP8 (vesicle associated membrane protein 8)
- VAV1 (vav guanine nucleotide exchange factor 1)

GO term: cell killing
Any process in an organism that results in the killing of its own cells or those of another organism, including in some cases the death of the other organism. Killing here refers to the induction of death in one cell by another cell, not cell-autonomous death due to internal or other environmental conditions.
Identifier: GO:0001906
Parent terms: is a cellular process
Child terms with annotated genes: leukocyte mediated cytotoxicity (35); killing of cells of another organism (23)
